Organism: Saccharomyces cerevisiae
Source: YeastEnrichr library PPI Hubs BioGRID 2018
Set type: interaction partners of the named gene

Genes (148):
ACB1, ACS2, ARC18, ARF1, ARG4, ATG9, AUR1, AYR1, BET1, BFR1, BTN2, CCT2, CCT6, CDC39, CDC7, CKA1, COP1, COR1, CPR6, CSE4, CTR1, DBF2, DCK1, DHH1, DHR2,
DNM1, EAP1, ECM29, EFB1, ERG27, ERV25, ERV41, ESA1, ESP1, FUB1, GAL7, GCN5, GDT1, GIS2, GLO3, GOR1, GPT2, HEM12, HOG1, HRT1, HSP104, HSP82, IDH1, INO1, KEX1,
LCB5, LIA1, LSP1, LYS12, MAE1, MCA1, MEH1, MGT1, MMS22, MRE11, MRPL10, MST27, NAM7, NKP2, OM45, OSH2, OXA1, PBR1, PCT1, PDA1, PET9, PGK1, PGM2, PIL1, PLM2,
PLN1, PMP1, PRB1, PRE10, PRO2, PRO3, PRP11, PSA1, PSMC5, PUF3, PXA2, RAD50, RAD59, RBD2, RET2, RET3, RIO1, RLP7, RNR2, RPC40, RPN1, RPN10, RPN11, RPN7, RPT3,
RPT5, RRT6, RSP5, RTN2, RVB1, RVB2, RVS161, SBP1, SEC18, SEC21, SEC22, SEC26, SEC28, SEH1, SIS1, SLA1, SMI1, SNA3, SNC2, SPT10, SPT21, SRV2, SSB2, SSD1, SSL2,
STI1, SUP35, TAF5, TAF9, TCP1, TDA1, TEF4, TIF34, TIF35, TOM1, TPA1, TPK3, TRP2, TVP15, UBC, UBI4, UBP3, URA7, VAM6, VID24, VID30, VPS74, WBP1

Gene set: SEC27
